Structure: AIAR
Species: Caenorhabditis elegans
Database: Alliance of Genome Resources curated wild-type expression
Description: Amphid interneuron
Identifier: WBbt:0003987
Parent terms: is a head neuron; is a AIA; is a embryonic cell; part of ventral ganglion (ant)

Genes expressed here (50):
- vglu-2 (Major facilitator superfamily (MFS) profile domain-containing protein): (adult Ce, expression assay) PMID:31776169; (larva Ce, expression assay) PMID:31776169
- dkf-1 (Serine/threonine-protein kinase dkf-1): (Nematoda Life Stage, in situ reporter) PMID:16613841
- nmur-1 (G-protein coupled receptors family 1 profile domain-containing protein): (Nematoda Life Stage, in situ reporter) PMID:32350283
- ceh-48 (One cut domain family member): (L4 larva Ce, in situ reporter) PMID:32814896
- cho-1 (High-affinity choline transporter 1): (Nematoda Life Stage, in situ reporter) PMID:33378642; (Nematoda Life Stage, in situ reporter) PMID:24353061; 1 more
- scd-2 (ALK tyrosine kinase receptor homolog scd-2): (Nematoda Life Stage, in situ reporter) PMID:24353061; (Nematoda Life Stage, in situ reporter) PMID:21414922
- ceh-100 (Homeobox domain-containing protein): (L4 larva Ce, expression assay) PMID:32814896
- cng-1 (Cyclic nucleotide-binding domain-containing protein): (Nematoda Life Stage, in situ reporter) PMID:21414922
- flp-2 (SPREPIRF-amide): (Nematoda Life Stage, in situ reporter) PMID:24353061; (Nematoda Life Stage, in situ reporter) PMID:15236235
- ceh-21 (Homeobox protein ceh-21): (L4 larva Ce, in situ reporter) PMID:32814896
- npr-5 (G-protein coupled receptors family 1 profile domain-containing protein): (Nematoda Life Stage, in situ reporter) PMID:19356718
- ceh-89 (Homeodomain-only protein): (L4 larva Ce, expression assay) PMID:32814896
- ace-3 (Carboxylic ester hydrolase): (Nematoda Life Stage, in situ reporter) PMID:26705699
- cog-1 (Homeobox domain-containing protein): (L4 larva Ce, in situ reporter) PMID:32814896; (Nematoda Life Stage, in situ reporter) PMID:12482710
- ceh-39 (Homeobox protein ceh-39): (L4 larva Ce, in situ reporter) PMID:32814896
- ceh-82 (Homeobox domain-containing protein): (L4 larva Ce, in situ reporter) PMID:32814896
- glr-2 (Glutamate receptor 2): (Nematoda Life Stage, in situ reporter) PMID:35119366; (Nematoda Life Stage, in situ reporter) PMID:11222641; 3 more
- ceh-41 (Homeobox domain-containing protein): (L4 larva Ce, in situ reporter) PMID:32814896
- npr-11 (Putative neuropeptide Y receptor 11): (Nematoda Life Stage, in situ reporter) PMID:32576621; (Nematoda Life Stage, in situ reporter) PMID:20364145
- mgl-1 (G-protein coupled receptors family 3 profile domain-containing protein;putative metabotropic glutamate receptor mgl-1): (Nematoda Life Stage, in situ reporter) PMID:18680713; (Nematoda Life Stage, in situ reporter) PMID:28807780; 2 more
- flp-1 (SQPNFLRF-amide): (Nematoda Life Stage, in situ reporter) PMID:15236235
- glc-3 (Ig-like domain-containing protein): (Nematoda Life Stage, in situ reporter) PMID:33378642
- ceh-74 (Homeobox domain-containing protein): (L4 larva Ce, in situ reporter) PMID:32814896
- ckr-1 (G-protein coupled receptors family 1 profile domain-containing protein): (Nematoda Life Stage, in situ reporter) PMID:34766905
- calu-1 (EF-hand domain-containing protein;Reticulocalbin-3): (dauer larva Ce, in situ reporter) PMID:36979156; (adult Ce, in situ reporter) PMID:36979156
- sra-11 (Serpentine receptor class alpha-11): (Nematoda Life Stage, in situ reporter) PMID:35119366; (Nematoda Life Stage, in situ reporter) PMID:15177025; 2 more
- mod-1 (Serotonin-gated chloride channel mod-1): (Nematoda Life Stage, in situ reporter) PMID:19193891; (Nematoda Life Stage, in situ reporter) PMID:22491324
- gcy-28 (Receptor-type guanylate cyclase gcy-28): (Nematoda Life Stage, in situ reporter) PMID:21414922; (Nematoda Life Stage, in situ reporter) PMID:24353061
- gpla-1 (Bursicon): (Nematoda Life Stage, immunohistochemistry) PMID:19735483
- srab-4 (Serpentine Receptor, class AB (Class A-like)): (Nematoda Life Stage, in situ reporter) PMID:15618405
- unc-17 (Vesicular acetylcholine transporter unc-17): (Nematoda Life Stage, in situ reporter) PMID:26705699; (Nematoda Life Stage, immunohistochemistry) PMID:11493519
- unc-39 (Homeobox protein unc-39): (L4 larva Ce, in situ reporter) PMID:32814896; (Nematoda Life Stage, in situ reporter) PMID:33378642
- mgl-3 (G-protein coupled receptors family 3 profile domain-containing protein): (Nematoda Life Stage, in situ reporter) PMID:33378642
- ceh-58 (Homeobox domain-containing protein): (L4 larva Ce, expression assay) PMID:32814896
- ceh-44 (Homeobox protein cut-like ceh-44): (L4 larva Ce, expression assay) PMID:32814896
- unc-103 (Cyclic nucleotide-binding domain-containing protein;Potassium voltage-gated channel unc-103): (Nematoda Life Stage, in situ reporter) PMID:16399684
- del-4 (Amiloride-sensitive sodium channel): (Nematoda Life Stage, in situ reporter) PMID:29301909
- lgc-56 (Ligand-Gated ion Channel;Ligand-gated ion channel 50): (Nematoda Life Stage, in situ reporter) PMID:33378642
- egl-13 (HMG box domain-containing protein;Transcription factor egl-13): (Nematoda Life Stage, in situ reporter) PMID:35119366
- efn-2 (Ephrin RBD domain-containing protein): (Nematoda Life Stage, in situ reporter) PMID:23979582
- ins-1 (Insulin-like peptide INSL5): (Nematoda Life Stage, in situ reporter) PMID:33074105; (Nematoda Life Stage, in situ reporter) PMID:16950159; 3 more
- ceh-38 (Homeobox protein ceh-38;One cut domain family member): (L4 larva Ce, in situ reporter) PMID:32814896
- ttx-3 (LIM/homeobox protein ttx-3): (L4 larva Ce, expression assay) PMID:32814896; (Nematoda Life Stage, in situ reporter) PMID:24353061; 1 more
- ace-4 (Carboxylic ester hydrolase): (Nematoda Life Stage, in situ reporter) PMID:26705699
- ntr-2 (Nematocin receptor 2): (Nematoda Life Stage, in situ reporter) PMID:23112335
- pnc-1 (nicotinamidase): (Nematoda Life Stage, in situ reporter) PMID:24753121
- gpa-2 (Guanine nucleotide-binding protein alpha-2 subunit): (Nematoda Life Stage, in situ reporter) PMID:9055081
- mps-4 (MinK-related peptide, potassium channel accessory subunit protein 4): (Nematoda Life Stage, in situ reporter) PMID:15799965
- ceh-30 (Homeobox protein ceh-30): (L4 larva Ce, in situ reporter) PMID:32814896
- ceh-88 (Homeobox domain-containing protein): (L4 larva Ce, in situ reporter) PMID:32814896
